PAQR6 (Homo sapiens): relations recorded in MSigDB transcription factor motif sets

PAQR6 has its expression controlled by MTF1; NF1; TEAD1; ZIC3.